Organism: Homo sapiens
Source: Harmonizome dataset HMDB Metabolites of Enzymes
Set type: metabolite
Association: protein-metabolite associations by manual literature curation
Measurement: association by literature curation

Genes (50):
PIGC NEU3 PIGH NEU2 PIGZ B3GNT5 CPTP CD1A PLEKHA8 GM2A PLEKHA8P1 CD1D GBA2 LBP LCT PIGY GLTPD2 PIGU PIGA PIGN PIGT PIGP ST8SIA1 PIGX GLTP
PIGK PIGM CD1B ST3GAL4 PIGG CD1E ST3GAL1 ST3GAL5 PIGW CD1C PIGB PIGQ NEU1 PIGV GBGT1 PIGF PIGO NPC2 PIGL NEU4 GPAA1 GLB1 B3GALT5 PIGS B3GALT4

Gene set: Ganglioside GM1 (d18:1/24:0)
Link: http://www.hmdb.ca/metabolites/HMDB04863
